# abnormality of the teeth

Organism: Homo sapiens
Source: Harmonizome dataset GWASdb SNP-Phenotype Associations
Set type: phenotype
Association: gene-phenotype associations by manual GWAS curation
Measurement: genetic association by data aggregation from genome-wide association and other genetic association studies

Any abnormality of the teeth. (Human Phenotype Ontology, HP_0000164)

Genes (137):
TTLL12, ADK, SCUBE1, CACNA1S, HMGA2, RAD51B, MSRB3, IGF2BP1, BMP4, TEX14, CACNB2, OPN1SW, C14orf93, LOC338667, RNF43, PROM1, DLEU7, EXOC2, HSF5, DLGAP1, EDA, RBFOX1, GLT6D1, LYZL2, ABCG2,
RPS6KA2, SKA2, PIP5K1B, GABRP, CDKN3, ADAMTS3, ATXN7L1, EDAR, ADGRE1, NKAIN2, MPPED2, BIRC5, WDR73, THSD4, TIMP2, PLPPR5, BOC, LBP, SIDT1, AAMP, IGF2R, ABCB5, NT5DC1, CES4A, ROBO2,
ELF4, CSMD1, ACTN2, RTEL1, PCDH9, FRMD4A, DYM, ROCK1P1, ERC2, CTNNA3, IL17D, ST20, ACTN1, ETNK2, LRP1B, PSMA8, SCN2A, ZNF579, MAP3K7CL, SLC25A10, KCNJ16, FHIT, CHST9, TGIF1, ERGIC1,
NPAP1, OPCML, LOC100132731, KDM4B, HYCC1, CCDC13, NLGN1, ABCA1, MYO16, GRIK1, SCN9A, PVALB, NKAIN3, PPM1E, RAD51C, GPN1, KCNH1, THSD7B, MTMR4, APBB2, IQSEC1, FOXA1, FAM135B, HS6ST2, HLA-DOA,
SMURF2, PTPRT, CDH13, ITGA8, STARD8, GRIN2B, MAP3K9, ERBB2, LUZP2, AK9, OFCC1, TMC3, SMTNL2, PLLP, GRIK4, DTX3L, APOLD1, THBS4, ZBTB24, SAMSN1, TBC1D10C, HDAC4, MVB12B, TRIM37, DPYD,
P2RX4, FAM162A, TEAD1, MYO5B, CYP2J2, SLC25A32, GPR39, NEDD9, PLS1, RAB3C, WWC3, EML1

Link: http://jjwanglab.org/gwasdb/gwasdb2/gwasdb2/go_trait/HP:0000164
